Organism: Rattus norvegicus
Source: miEAA, miRBase Seed family mature

microRNAs (1):
rno-miR-382-5p

microRNA set: AAGUUGU
